Gene list: PMC3815156-pone.0079298.s006.xlsx-Sheet1-Supplement Table 4 List Of 199 Transcripts That Are Differentially And Uniquely Spliced In HER2 Tumors Compared To Other Tumors ERBB2
Species: Homo sapiens
Database: Enrichr library Rummagene kinases
Study: PMC3815156
Set type: gene sets mined from supplementary tables of open-access papers
Resource: https://rummagene.com/

Genes (133):
SPG21, POC1B-GALNT4, DHX16, LTK, PHF6, ZNF286B, DYRK2, TRPT1, RRAS2, ACOT7, THRA, COMT, PDCD2, FBXO9, LOX, PABIR2, LILRA2, NSUN5, ZNF286A, PPM1A, CLDN11, BRD4, LNPEP, UBE2E3, SMIM19,
RBM34, LILRA4, ARPC2, ARL6IP6, CHRAC1, AP1AR, ISYNA1, PLK4, SPRED2, HOXA10, PLA2G2A, GRINA, COL6A2, PTGES2, TEDC1, LILRB1, VEGFB, CTDP1, LILRA1, RPL28, WEE1, DPH2, HDGF, NOL6, GALNT4,
DIDO1, TTC39C, ATAD3B, LMNB1, ATAD3C, LEMD2, LILRA3, SP140L, FYN, TNIP3, PANK1, CIAO2B, KIFAP3, EIF2AK2, MCL1, MPG, KRT18, LILRB5, BTBD7, HRH1, PAIP1, SCAND1, BACE1, LILRA6, RBCK1,
SH2D5, MINPP1, GLRX3, NSUN5P2, PANK2, PKIG, ACTG1, MGST1, NGRN, PEF1, SLC25A1, IRX2, ZNF385B, ARHGEF2, RTN4, TBC1D7, PSMG3, SLC52A2, HDAC8, ITGAV, LUC7L, DCXR, ZMYM3, S100PBP, RCOR3,
YAP1, SP140, NADK, TREM1, WDR33, STRBP, ABL1, CAV1, NOXO1, SLC10A3, UBE2Q2, SETSIP, CAB39, TNIP2, EFHD1, ATXN2L, RBAK, GMNN, SET, NFKBIZ, ITPRIPL2, LILRB2, PPP2R5A, PAOX, ATAD3A,
ZMYM2, NR2F2, RAD23B, SLC52A1, CEBPG, STK16, ZNF385A, HOXD8
